Gene set: regulation of catalytic activity
Species: Homo sapiens
Database: Harmonizome dataset GO Biological Process Annotations 2015
Description: Any process that modulates the activity of an enzyme. (Gene Ontology, GO_0050790)
Link: http://amigo.geneontology.org/amigo/term/GO:0050790
Set type: biological process

Genes (2040):
A2M, ABCA7, ABCE1, ABHD5, ABI1, ABL1, ABL2, ABR, ACADVL, ACAP1, ACAP2, ACAP3, ACD, ACE, ACER2, ACR, ACSL1, ACVR1C, ACVR2A, ACVR2B, ADAM17, ADAM8, ADAM9, ADAP1, ADAP2,
ADAR, ADARB1, ADCY1, ADCY2, ADCY3, ADCY4, ADCY5, ADCY6, ADCY7, ADCY8, ADCY9, ADCYAP1, ADCYAP1R1, ADD1, ADIPOQ, ADORA1, ADORA2A, ADORA2B, ADORA3, ADRA1A, ADRA2A, ADRA2B, ADRA2C, ADRB1, ADRB2,
ADRB3, ADRM1, AFAP1L2, AFDN, AGAP1, AGAP11, AGAP2, AGAP3, AGAP4, AGAP5, AGAP6, AGAP7P, AGAP9, AGRN, AGT, AGTR1, AGTR2, AHSA1, AHSA2P, AHSG, AIDA, AIFM1, AIM2, AIP, AJUBA,
AKAP13, AKAP6, AKIRIN2, AKT1, AKT1S1, ALDH1A1, ALDOB, ALK, ALOX12, ALOX5AP, ALS2, ALS2CL, AMBP, AMBRA1, AMOT, ANAPC1, ANAPC10, ANAPC11, ANAPC2, ANAPC4, ANAPC5, ANAPC7, ANG, ANGPT1, ANGPT4,
ANGPTL3, ANGPTL4, ANKLE2, ANKRD27, ANKRD54, ANOS1, ANP32B, ANP32E, ANXA1, ANXA2, ANXA3, ANXA4, ANXA5, APAF1, APBA3, APC, APCS, APH1A, APH1B, APLP2, APOA1, APOA2, APOA5, APOC1, APOC2,
APOC3, APOE, APOH, APP, AQP1, ARAP1, ARAP2, ARAP3, ARF4, ARFGAP1, ARFGAP2, ARFGAP3, ARFGEF1, ARFGEF2, ARFGEF3, ARHGAP1, ARHGAP10, ARHGAP11A, ARHGAP11B, ARHGAP12, ARHGAP15, ARHGAP17, ARHGAP18, ARHGAP19, ARHGAP20,
ARHGAP21, ARHGAP22, ARHGAP23, ARHGAP24, ARHGAP25, ARHGAP26, ARHGAP27, ARHGAP29, ARHGAP30, ARHGAP31, ARHGAP32, ARHGAP33, ARHGAP35, ARHGAP36, ARHGAP4, ARHGAP42, ARHGAP44, ARHGAP45, ARHGAP5, ARHGAP6, ARHGAP8, ARHGAP9, ARHGDIA, ARHGDIB, ARHGDIG,
ARHGEF1, ARHGEF10, ARHGEF10L, ARHGEF11, ARHGEF12, ARHGEF15, ARHGEF17, ARHGEF18, ARHGEF19, ARHGEF2, ARHGEF25, ARHGEF26, ARHGEF28, ARHGEF3, ARHGEF33, ARHGEF37, ARHGEF38, ARHGEF39, ARHGEF40, ARHGEF5, ARHGEF6, ARHGEF7, ARHGEF9, ARL1, ARL2,
ARL2BP, ARL6IP5, ARPP19, ARRB1, ARRB2, ARRDC3, ARRDC4, ASAP1, ASAP2, ASAP3, ASNS, ASPH, ATF3, ATF4, ATF6, ATP1B1, ATP1B2, ATP1B3, ATP2B4, ATP5IF1, ATP6V0D1, ATP6V1H, ATP7A, AVP, AVPI1,
AVPR1A, AVPR1B, AVPR2, AXIN1, AXIN2, AZIN1, AZIN2, B3GAT3, BAD, BAG4, BAG5, BAK1, BAX, BCAP31, BCAR3, BCAS3, BCCIP, BCL10, BCL2, BCL2L10, BCL2L11, BCL2L12, BCL2L13, BCR, BECN1,
BEX3, BICD1, BID, BIN1, BIRC2, BIRC3, BIRC5, BIRC6, BIRC7, BIRC8, BLM, BMP2, BMP2K, BMP4, BMP7, BNIP2, BOK, BRAF, BRCC3, BST2, BTRC, BUB1B, BUB3, C1GALT1C1, C1QTNF2,
C3, C5, C5AR1, CAB39, CABIN1, CABP1, CACUL1, CALCA, CALCR, CALR, CAMK1, CAMK2D, CAMK2N1, CAMK2N2, CAMK4, CAMKK2, CAMSAP3, CAND1, CAP1, CAP2, CAPN3, CARD10, CARD14, CARD16, CARD17P,
CARD18, CARD8, CARTPT, CASP1, CASP10, CASP14, CASP2, CASP3, CASP7, CASP8, CASP8AP2, CASP9, CAST, CAV1, CAV2, CAV3, CBLC, CCAR2, CCDC8, CCDC88A, CCK, CCKBR, CCL11, CCL19, CCL2,
CCL21, CCL24, CCL26, CCL3, CCL5, CCL8, CCN1, CCN2, CCNA1, CCNA2, CCNB1, CCNB2, CCNB3, CCNC, CCND1, CCND2, CCND3, CCNE1, CCNE2, CCNG1, CCNH, CCNK, CCNL1, CCNL2, CCNQ,
CCNT1, CCNT2, CCNY, CCNYL1, CCR2, CCR7, CCS, CD109, CD24, CD27, CD2BP2, CD300A, CD4, CD40, CD44, CD46, CD74, CD81, CDC14B, CDC16, CDC20, CDC23, CDC25A, CDC25B, CDC25C,
CDC26, CDC27, CDC37, CDC42, CDC42EP2, CDC42SE1, CDC6, CDH1, CDH3, CDK1, CDK12, CDK2, CDK4, CDK5, CDK5R1, CDK5R2, CDK5RAP1, CDK5RAP3, CDK7, CDKL5, CDKN1A, CDKN1B, CDKN1C, CDKN2A, CDKN2B,
CDKN2C, CDKN2D, CDKN3, CEBPA, CEMIP, CENPE, CEP43, CERS1, CFLAR, CHCHD10, CHI3L1, CHM, CHML, CHN1, CHN2, CHORDC1, CHP1, CHP2, CHRM1, CHRM2, CHRM3, CHRM4, CHRM5, CHRNA3, CHTOP,
CIB1, CIDEB, CIMAP3, CISH, CKS1B, CKS2, CLN3, CLN8, CLPS, CLPSL1, CLPSL2, CLPX, CLSPN, CLU, CMYA5, CNPPD1, CNR1, CNR2, CNST, COA8, COL28A1, COL4A3, COL6A3, COL7A1, COPS8,
COX11, CPAMD8, CPEB2, CPN2, CR1, CRADD, CRB2, CREB1, CRHR1, CRIM1, CRIPAK, CRIPTO, CRK, CRKL, CRY2, CRYAB, CSF1, CSF1R, CSK, CSN2, CSNK2A1, CSNK2B, CSPG4, CSRNP2, CSRNP3,
CST1, CST11, CST2, CST3, CST4, CST5, CST6, CST7, CST8, CST9, CST9L, CSTA, CSTB, CSTL1, CTDSP2, CTSA, CTSB, CTSH, CUL1, CUL7, CXCL1, CXCL10, CXCL8, CXCR4, CXXC1,
CYCS, CYFIP2, CYP27B1, CYTH1, CYTH2, CYTH3, CYTH4, DAB1, DAB2, DAB2IP, DAOA, DAP, DAPK1, DAXX, DBF4, DBF4B, DBNDD2, DBNL, DCP1B, DCTN1, DDIT3, DDR2, DDX11, DDX3X, DELE1,
DENND1A, DENND1B, DENND1C, DENND2A, DENND2B, DENND2C, DENND2D, DENND3, DENND4A, DENND4B, DENND4C, DENND5A, DENND5B, DENND6A, DENND6B, DEPDC1, DEPDC1B, DEPDC5, DEPTOR, DGKI, DGKZ, DHCR24, DHFR, DIABLO, DIRAS1,
DIRAS2, DIRAS3, DIS3, DLC1, DLG1, DLG2, DLG3, DMPK, DNAJA1, DNAJB1, DNAJB11, DNAJB6, DNAJB9, DNAJC1, DNAJC10, DNAJC24, DNAJC3, DNM2, DNMBP, DNMT3L, DOCK1, DOCK10, DOCK11, DOCK2, DOCK3,
DOCK4, DOCK5, DOCK6, DOCK8, DOCK9, DOK7, DPEP1, DPM2, DRD1, DRD2, DRD3, DRD4, DRD5, DSTYK, DUS2, DUSP1, DUSP10, DUSP12, DUSP14, DUSP16, DUSP18, DUSP19, DUSP2, DUSP21, DUSP22,
DUSP26, DUSP3, DUSP4, DUSP5, DUSP6, DUSP7, DUSP8, DUSP9, DVL1, DVL2, DVL3, DYNAP, DYNLL1, ECM1, ECSIT, ECT2, ECT2L, EDEM1, EDN1, EDN2, EDN3, EDNRA, EDNRB, EEF1A2, EFNA1,
EFNA5, EGF, EGFR, EGLN1, EGLN3, EIF2AK2, EIF2AK3, EIF2B1, EIF2B2, EIF2B3, EIF2B4, EIF2B5, EIF2S1, EIF4A2, ELANE, ELFN1, ELFN2, ELL, ELMOD1, ELMOD2, ELP1, ELP3, ELP4, EMP2, ENSA,
EPGN, EPHA1, EPHA3, EPHA4, EPHA5, EPHA7, EPHA8, EPHB3, EPM2AIP1, EPO, EPS8L1, EPS8L2, ERBB2, ERBB3, ERCC6, EREG, ERN1, ERP29, ERRFI1, ESR1, EVI5, EVI5L, EXTL3, EZH2, F11R,
F2R, F3, FABP1, FABP4, FADD, FAF1, FAF2, FAM13A, FAM13B, FAM162A, FARP1, FARP2, FAS, FASLG, FBLN1, FBXO5, FBXO7, FBXO8, FBXW7, FCER1A, FCER2, FEM1A, FEM1B, FETUB, FFAR1,
FGD1, FGD2, FGD3, FGD4, FGD5, FGD6, FGF1, FGF10, FGF13, FGF16, FGF18, FGF2, FGF23, FGFR1, FGFR2, FGFR3, FGFR4, FGR, FICD, FIS1, FKBP14, FKBP15, FKBP1A, FKBP1B, FLACC1,
FLT1, FLT3, FN1, FNIP1, FNTA, FOXA2, FOXL2, FPR1, FRS2, FSHR, FTMT, FURIN, FXN, FXYD3, FZD10, FZD4, FZD5, FZD8, FZR1, GAB1, GABARAPL2, GABBR1, GABBR2, GADD45A, GADD45B,
GADD45G, GALR1, GALR2, GALR3, GAPVD1, GARNL3, GAS6, GBA1, GBF1, GCG, GCGR, GCH1, GCHFR, GCKR, GCLM, GDI1, GDI2, GDNF, GDPGP1, GFI1, GFPT1, GH1, GHR, GHRHR, GHRL,
GIPR, GIT1, GIT2, GLA, GLP1R, GM2A, GMFB, GMFG, GMIP, GNA13, GNA15, GNAI2, GNAI3, GNAL, GNAO1, GNAQ, GNAT1, GNG3, GNG7, GOPC, GOSR2, GPATCH2, GPC3, GPER1, GPI,
GPIHBP1, GPLD1, GPR161, GPR21, GPR52, GPR55, GPR87, GPRC5B, GPS1, GPS2, GPSM1, GPSM2, GPSM3, GPX1, GREM1, GRHL2, GRK2, GRM1, GRM2, GRM3, GRM4, GRM5, GRM7, GRPEL1, GRPEL2,
GRTP1, GRXCR1, GSK3A, GSK3B, GSN, GSTP1, GTF2F1, GTF2H1, GTF3C4, GTPBP4, GUCA1A, GUCA1B, GUCA1C, GUCA2A, GUCA2B, GZMA, HACD3, HDAC6, HDGF, HERC1, HERC2, HERC5, HERPUD1, HEXIM1, HEXIM2,
HGF, HGS, HHEX, HIF1A, HIP1, HIPK3, HMGB1, HMGB2, HMGCR, HMSD, HP, HPN, HRAS, HRG, HRH1, HRH2, HRH3, HRH4, HSP90AA1, HSP90AB1, HSP90B1, HSPA2, HSPA5, HSPB1, HSPB2,
HSPBP1, HSPD1, HSPE1, HTR2A, HTR2B, HTR4, HTRA2, HTT, HYAL2, HYOU1, IBTK, IFI16, IFI27, IFI6, IFIT1, IFNG, IFT57, IGBP1, IGF1R, IGF2, IGFBP1, IGFBP3, IKBKG, IL13, IL1B,
IL1RN, IL24, IL6, IL7, ILK, INCA1, INPP5K, INS, INSR, INTS1, IPO5, IPO7, IQGAP1, IQGAP2, IQGAP3, IQSEC1, IQSEC2, IQSEC3, IRAK1, IRAK2, IRAK3, IRS1, IRS2, ITGA1, ITGA2,
ITGB1BP1, ITGB3, ITIH1, ITIH2, ITIH3, ITIH4, ITIH5, ITIH6, ITK, ITPR1, ITPR2, ITPR3, ITSN1, ITSN2, JAK2, JTB, JUN, KALRN, KAT2B, KDELR3, KDM5A, KIDINS220, KIF14, KISS1R, KIT,
KITLG, KLF4, KLHDC3, KNDC1, KNG1, KNL1, KRAS, KRIT1, LAMTOR1, LAMTOR2, LAMTOR3, LAMTOR4, LAMTOR5, LAT, LATS1, LATS2, LAX1, LCK, LCN1, LCP2, LEF1, LEPR, LHCGR, LIMK1, LIMS1,
LLGL1, LMF1, LMNA, LMTK2, LMTK3, LOC101060321, LOC101060376, LOC102723859, LPAR1, LPAR2, LPAR3, LRCOL1, LRP1, LRP5, LRP6, LRP8, LRRK2, LTB4R2, LTC4S, LTF, LXN, LYN, LYPLA1, MACROH2A1, MAD2L1,
MAD2L2, MADD, MAGEC2, MAGED1, MAGI2, MAGI3, MALT1, MAP2K1, MAP2K2, MAP2K3, MAP2K4, MAP2K5, MAP2K6, MAP2K7, MAP3K1, MAP3K10, MAP3K11, MAP3K12, MAP3K13, MAP3K14, MAP3K15, MAP3K19, MAP3K2, MAP3K20, MAP3K21,
MAP3K3, MAP3K4, MAP3K5, MAP3K6, MAP3K7, MAP3K8, MAP3K9, MAP4K1, MAP4K2, MAP4K5, MAPK1, MAPK10, MAPK11, MAPK12, MAPK14, MAPK3, MAPK7, MAPK8, MAPK8IP1, MAPK8IP3, MAPK9, MAPKAPK2, MAPKAPK3, MAPKAPK5, MAPRE3,
MARF1, MARK2, MAS1, MASTL, MAT2B, MBIP, MBTPS1, MBTPS2, MCF2, MCF2L, MCF2L2, MDFI, MDFIC, MDM2, MEF2C, MEFV, MEN1, MET, METTL21A, MGMT, MGST2, MIA2, MICAL1, MID1IP1, MIDN,
MIF, MLLT1, MMD, MMD2, MMP14, MMP15, MMP16, MMP17, MMP24, MMP9, MNAT1, MON2, MOS, MPHOSPH10, MRE11, MRTFA, MS4A2, MSH2, MSH3, MSH6, MST1R, MT3, MTCH1, MTCL1, MTMR9,
MTOR, MUC20, MUL1, MVP, MYBPC3, MYC, MYDGF, MYH6, MYL3, MYL4, MYO1D, MYO9A, MYO9B, MYOCD, NAIP, NBN, NCF4, NCK1, NCK2, NCKAP1L, NCSTN, NDEL1, NDUFA13, NEIL1, NEK1,
NEK10, NEK5, NES, NET1, NEURL1, NF1, NF2, NFKB1, NGEF, NGF, NGFR, NHEJ1, NHERF1, NHERF4, NIFK, NIPSNAP2, NKX3-1, NLE1, NLRC4, NLRC5, NLRP1, NLRP12, NLRP2, NLRP3, NMUR1,
NMUR2, NOD1, NOD2, NODAL, NOL3, NOS1, NOS1AP, NOS2, NOS3, NOSIP, NOSTRIN, NOTCH1, NOX4, NOXA1, NOXO1, NPFFR2, NPM1, NPM2, NPNT, NPR3, NPRL2, NPRL3, NQO1, NR1H2, NR1H3,
NR2F2, NR4A2, NRAS, NRDC, NRG1, NRG3, NRK, NSFL1C, NSMAF, NTF3, NTRK1, NTRK2, NTRK3, NUAK1, NUP62, OAS3, OAZ1, OAZ2, OAZ3, OBSCN, OCRL, OGT, OPHN1, OPRM1, OPRPN,
OXA1L, P2RX1, P2RX7, P2RY11, P2RY12, P2RY13, PAK1, PAK2, PAK3, PALM, PAM16, PAPLN, PAQR3, PARK7, PARM1, PARP16, PAX2, PCDH11X, PCID2, PCIF1, PCNA, PCOLCE, PCOLCE2, PCP2, PCSK1N,
PDC, PDCD10, PDCD2, PDCD4, PDCD5, PDCD6, PDE1A, PDE1B, PDE1C, PDE5A, PDE6D, PDE6G, PDE6H, PDGFA, PDGFB, PDGFC, PDGFRA, PDGFRB, PDIA5, PDIA6, PDPK1, PEBP1, PERP, PFKFB1, PFKFB2,
PFN1, PFN2, PGAM5, PHACTR1, PHACTR2, PHACTR3, PHACTR4, PHPT1, PI15, PI16, PI3, PICALM, PIDD1, PIF1, PIK3CA, PIK3CB, PIK3CG, PIK3IP1, PIK3R1, PIK3R2, PIK3R3, PIK3R5, PIK3R6, PILRB, PIN1,
PINK1, PINLYP, PINX1, PITRM1, PKD1, PKD2, PKIA, PKIB, PKIG, PKMYT1, PKN1, PKP4, PLA2G1B, PLA2G5, PLA2R1, PLAA, PLAUR, PLCB1, PLCB2, PLCE1, PLCG1, PLEK, PLEKHG1, PLEKHG2, PLEKHG3,
PLEKHG4, PLEKHG4B, PLEKHG5, PLEKHG6, PLEKHG7, PLIN5, PLK1, PLN, PLSCR1, PLXNB1, PLXNB2, PLXNB3, PMAIP1, PML, PNLIP, POPDC1, POR, POT1, PPARG, PPARGC1B, PPEF2, PPIF, PPM1E, PPM1F, PPME1,
PPP1R10, PPP1R11, PPP1R12A, PPP1R12B, PPP1R14A, PPP1R14B, PPP1R14C, PPP1R14D, PPP1R15A, PPP1R16B, PPP1R17, PPP1R1A, PPP1R1B, PPP1R1C, PPP1R2, PPP1R26, PPP1R27, PPP1R35, PPP1R36, PPP1R37, PPP1R3B, PPP1R3F, PPP1R3G, PPP1R42, PPP1R7,
PPP1R8, PPP1R9B, PPP2CA, PPP2R1A, PPP2R2A, PPP2R2B, PPP2R2C, PPP2R2D, PPP2R3A, PPP2R3C, PPP2R5A, PPP2R5B, PPP2R5C, PPP2R5D, PPP2R5E, PPP4R1, PPP4R2, PPP4R4, PPP6R1, PPP6R3, PPT1, PRDX3, PRDX5, PREB, PRELID1,
PREX1, PREX2, PRKAA1, PRKAB1, PRKAB2, PRKACA, PRKACB, PRKACG, PRKAG1, PRKAG2, PRKAR1A, PRKAR1B, PRKAR2A, PRKAR2B, PRKCA, PRKCD, PRKCE, PRKCG, PRKCZ, PRKD1, PRKD2, PRKG1, PRKG2, PRKN, PRKRA,
PRKRIP1, PRLR, PROK1, PROK2, PROM2, PROS1, PROX1, PRPSAP1, PRPSAP2, PSAP, PSD, PSD2, PSD3, PSD4, PSEN1, PSEN2, PSENEN, PSMA1, PSMA2, PSMA3, PSMA4, PSMA5, PSMA6, PSMA7, PSMA8,
PSMB1, PSMB10, PSMB11, PSMB2, PSMB3, PSMB4, PSMB5, PSMB6, PSMB7, PSMB8, PSMB9, PSMC1, PSMC2, PSMC3, PSMC4, PSMC5, PSMC6, PSMD1, PSMD10, PSMD11, PSMD12, PSMD13, PSMD14, PSMD2, PSMD3,
PSMD4, PSMD5, PSMD6, PSMD7, PSMD8, PSMD9, PSME1, PSME2, PSME3, PSME4, PSMF1, PSRC1, PTEN, PTGIR, PTK2, PTK2B, PTK6, PTN, PTPA, PTPN1, PTPN11, PTPN6, PTPRC, PTPRJ, PTPRN2,
PTS, PTTG1, PTX3, PXK, PXN, PYCARD, PYDC1, R3HDML, RAB3A, RAB3GAP1, RAB3GAP2, RAB3IL1, RAB3IP, RABEP1, RABEP2, RABGAP1, RABGAP1L, RABGEF1, RABIF, RAC1, RACGAP1, RACK1, RAD50, RAF1, RAG1,
RALB, RALBP1, RALGDS, RALGPS1, RALGPS2, RANBP1, RANBP10, RANBP2, RANGAP1, RANGRF, RAP1A, RAP1GAP, RAP1GAP2, RAP1GDS1, RAP2B, RAP2C, RAPGEF1, RAPGEF2, RAPGEF3, RAPGEF4, RAPGEF5, RAPGEF6, RAPGEFL1, RARA, RASA1,
RASA2, RASA3, RASA4, RASA4B, RASAL1, RASAL2, RASAL3, RASGEF1A, RASGEF1B, RASGEF1C, RASGRF1, RASGRF2, RASGRP1, RASGRP2, RASGRP3, RASGRP4, RASIP1, RB1, RBL1, RBL2, RBM26, RCAN1, RCAN2, RCAN3, RCBTB2,
RCC1, RCC2, RCVRN, RECK, RELN, RENBP, REST, RFC1, RFFL, RFK, RGCC, RGL1, RGL2, RGL3, RGL4, RGN, RGP1, RGS1, RGS10, RGS11, RGS12, RGS13, RGS14, RGS16, RGS17,
RGS18, RGS19, RGS2, RGS20, RGS21, RGS22, RGS3, RGS4, RGS5, RGS6, RGS7, RGS8, RGS9, RHOH, RHPN1, RIC1, RIC8A, RIC8B, RIMBP2, RIMS1, RIN1, RIN2, RIN3, RINL, RIPK1,
RIPK2, RIPK3, RLN2, RNF180, RNF34, RNH1, ROBO1, RP2, RPGR, RPS2, RPS27A, RPS27L, RPS3, RPS6KA1, RPS6KA3, RPTOR, RRP1B, RSU1, RTKN, RUNDC3A, RYR2, S100A10, S100A12, S100A8, S100A9,
S1PR2, S1PR4, SAA1, SAE1, SAG, SASH1, SBF1, SBF2, SBK2, SCARB1, SCG5, SCGB1A1, SDC4, SEC31A, SELE, SEMA4D, SENP1, SEPTIN2, SERGEF, SERINC1, SERINC2, SERINC5, SERP1, SERPINA1, SERPINA10,
SERPINA11, SERPINA12, SERPINA3, SERPINA4, SERPINA5, SERPINA6, SERPINA7, SERPINA9, SERPINB1, SERPINB10, SERPINB11, SERPINB12, SERPINB13, SERPINB2, SERPINB3, SERPINB4, SERPINB5, SERPINB6, SERPINB7, SERPINB8, SERPINB9, SERPINC1, SERPIND1, SERPINE1, SERPINE2,
SERPINE3, SERPINF1, SERPINF2, SERPING1, SERPINH1, SERPINI1, SERPINI2, SERTAD1, SESN2, SET, SETMAR, SFI1, SFN, SFRP1, SFRP2, SFRP5, SGK1, SGSM2, SGSM3, SH2D3A, SH2D3C, SH2D4A, SH3BGRL3, SH3BP1, SH3BP4,
SH3BP5, SH3RF1, SH3RF2, SHC1, SHC2, SHOC2, SIAH2, SIPA1, SIPA1L1, SIPA1L2, SIPA1L3, SIRT1, SKP1, SLAMF1, SLAMF8, SLC11A1, SLC27A1, SLC7A14, SLIT2, SLN, SLPI, SLX4, SMAD3, SMAD7, SMAP1,
SMAP2, SMG8, SMPD1, SMYD3, SNCA, SNCB, SNF8, SNX13, SNX18, SNX6, SNX9, SOCS1, SOCS2, SOCS3, SOCS4, SOCS5, SOCS6, SOCS7, SOD1, SOD2, SORL1, SORT1, SOS1, SOS2, SOX2,
SOX7, SPAG9, SPATA13, SPDYA, SPINK1, SPINK13, SPINK14, SPINK2, SPINK4, SPINK5, SPINK6, SPINK7, SPINK8, SPINK9, SPINT1, SPINT2, SPINT3, SPINT4, SPOCD1, SPOCK1, SPOCK3, SPP2, SPR, SPRED1, SPRED2,
SPRED3, SPRY1, SPRY2, SPRY4, SRC, SRCIN1, SRGAP1, SRGAP2, SRGAP3, SRPRA, SRPRB, SSBP1, SSPOP, SSR1, STARD13, STARD8, STIL, STK11, STK3, STK38, STK4, STMN3, STRADA, STRADB, STUB1,
STX4, SYK, SYNGAP1, SYTL2, SYVN1, SZT2, TAAR1, TAAR2, TAAR5, TAAR6, TAAR8, TAB1, TAB2, TAB3, TAF7, TAGAP, TAOK1, TAOK2, TAOK3, TARBP2, TATDN2, TBC1D1, TBC1D10A, TBC1D10B, TBC1D10C,
TBC1D12, TBC1D13, TBC1D14, TBC1D15, TBC1D16, TBC1D17, TBC1D19, TBC1D2, TBC1D20, TBC1D21, TBC1D22A, TBC1D22B, TBC1D24, TBC1D25, TBC1D26, TBC1D2B, TBC1D30, TBC1D3H, TBC1D4, TBC1D5, TBC1D8, TBC1D8B, TBC1D9, TBC1D9B, TBCD,
TBXA2R, TEK, TENM1, TERF1, TERF2, TERT, TESC, TFAP2B, TFAP4, TFPI, TFPI2, TGFA, TGFB1, TGFB2, TGFB3, TGFBR1, TGFBR2, THBS1, THY1, TIAM1, TIAM2, TIMP1, TIMP2, TIMP3, TIMP4,
TIPRL, TLN1, TLR3, TLR4, TLR6, TLR9, TMBIM1, TMBIM6, TMED2, TMEM132D, TMEM225, TMEM64, TNF, TNFAIP3, TNFAIP8, TNFRSF10A, TNFRSF10B, TNFRSF11A, TNFRSF4, TNFSF10, TNFSF11, TNFSF14, TNFSF15, TNIK, TNK2,
TNNC1, TNNI3, TNNT2, TNNT3, TNXB, TOM1L1, TOPORS, TOR1AIP1, TOR1AIP2, TP53, TP63, TP73, TPD52L1, TPM1, TPM2, TPP1, TPX2, TRADD, TRAF2, TRAF4, TRAF6, TRAF7, TRAPPC1, TRAPPC4, TRIAP1,
TRIB1, TRIB2, TRIB3, TRIM23, TRIM27, TRIO, TRPT1, TSC1, TSC2, TSG101, TSHR, TSKS, TSPYL2, TTN, TXK, TXN, TXNIP, UACA, UBA2, UBA52, UBASH3B, UBB, UBC, UBE2C, UBE2D1,
UBE2E1, UBE2I, UBE2L3, UBE2N, UBE2S, UBN1, UBXN2A, UBXN2B, UCHL1, UCHL5, UCN, UGT1A1, UGT1A7, UGT1A8, UHRF1, UMODL1, UNC119, URI1, USP14, USP17L2, USP44, USP47, USP6NL, VAC14, VANGL2,
VAPB, VAV1, VAV2, VAV3, VCP, VDR, VEGFA, VIL1, VIP, VIPR2, VLDLR, VPS9D1, VRK3, VTN, WAS, WASL, WBP11, WDR81, WDTC1, WEE2, WFDC1, WFDC10A, WFDC10B, WFDC12, WFDC13,
WFDC2, WFDC3, WFDC5, WFDC8, WFIKKN1, WFIKKN2, WFS1, WIPI1, WNK1, WNT11, WNT3A, WNT5A, WNT7B, WNT9A, WNT9B, WRAP53, WRN, WWTR1, XBP1, XDH, XIAP, XRCC4, YIF1A, YWHAB, YWHAE,
YWHAG, ZBTB17, ZCCHC9, ZDHHC21, ZEB2, ZER1, ZFP91, ZFYVE1, ZFYVE28, ZGPAT, ZNF16, ZNF622, ZNF675, ZP3, ZP4
